Gene list: Double tachycardia induced by catecholamines
Species: Homo sapiens
Database: Enrichr library Rare Diseases AutoRIF Gene Lists
Set type: genes associated with a disease
Resource: https://amp.pharm.mssm.edu/geneshot/

Genes (18):
SCN5A, TANK, ACE, NAV1, KCNJ2, KCNQ1, KCNE2, CA2, NUCLEOLIN, SLC6A2, APCS, KCNH2, NODAL, ADRB1, MAL, ADRB2, KCNE1, AGTR2
